decreased lysine import during vegetative growth
Schizosaccharomyces pombe, PomBase single-locus phenotype annotations

A cellular process phenotype in which the import of lysine into the cell occurs to a lower extent than normal in the vegetative growth phase of the life cycle.

Identifier: FYPO:0001590
Synonyms: decreased L-lysine import across plasma membrane during vegetative growth; decreased L-lysine import during vegetative growth; decreased lysine import into cell during vegetative growth; decreased lysine uptake during vegetative growth; reduced lysine import during vegetative growth
Parent terms: is a decreased amino acid import during vegetative growth; is a decreased lysine import; is a abnormal lysine import during vegetative growth

Genes whose perturbation gives this phenotype (3):
- avt5 (vacuolar amino acid transmembrane transporter Avt5): avt5delta (deletion, Substance quantification) PMID:20388511
- shr3 (chaperone protein Shr3): shr3delta (deletion, cell growth assay) PMID:11069779
- vba2 (vacuolar amino acid uptake transporter): vba2delta (deletion, Substance quantification) PMID:20944394
